Organism: Bos taurus
Source: Gene Ontology annotations
Aspect: biological process
Evidence codes: IEA electronic annotation

Genes annotated directly (2):
- NUDT5 (nudix hydrolase 5): involved in, IEA
- RBKS (ribokinase): involved in, IEA

GO term: D-ribose catabolic process
The chemical reactions and pathways resulting in the breakdown of D-ribose (ribo-pentose).
Identifier: GO:0019303
Synonyms: D-ribose breakdown; D-ribose catabolism; D-ribose degradation
Parent terms: is a D-ribose metabolic process; is a pentose catabolic process
